aerobic electron transport chain
Schizosaccharomyces pombe, Gene Ontology annotations

A process in which a series of electron carriers operate together to transfer electrons from donors such as NADH and FADH2 to oxygen to generate a transmembrane electrochemical gradient.

Identifier: GO:0019646
Parent terms: is a aerobic respiration; is a respiratory electron transport chain; part of oxidative phosphorylation
Child terms with annotated genes: mitochondrial electron transport, NADH to ubiquinone (2); mitochondrial electron transport, succinate to ubiquinone (5); mitochondrial electron transport, ubiquinol to cytochrome c (10); mitochondrial electron transport, cytochrome c to oxygen (13)
Aspect: biological process
Evidence codes: IEA electronic annotation

Genes annotated directly (1):
- cox3 (cytochrome oxidase subunit 3): involved in, IEA

Further genes annotated to more specific terms (28):
cox8, cox5, qcr8, cox2, cox13, erv1, nde1, ndi1, emi5, cox7, qcr7, sdh1, cyc1, sdh2, cox12, cox4, qcr2, cox9, rip1, sdh3, qcr10, qcr6, cob1, tim18, cox6,
qcr9, cox1, cyt1
